Gene set: 16166618-Table2
Species: Homo sapiens
Database: Harmonizome dataset GeneSigDB Published Gene Signatures
Study: PMID:16166618
Link: http://genesigdb.org/genesigdb/signaturedetail.jsp?signatureId=16166618-Table2
Set type: PubMedID
Association: gene-PubMedID associations by PubMedID of publication reporting gene signature
Measurement: association by data aggregation

Genes (15):
- ADGRE1 (adhesion G protein-coupled receptor E1)
- CD69 (CD69 molecule)
- CXADR (CXADR cell adhesion molecule)
- CYP1B1 (cytochrome P450 family 1 subfamily B member 1)
- GATM (glycine amidinotransferase)
- IGF1 (insulin like growth factor 1)
- ITIH5 (inter-alpha-trypsin inhibitor heavy chain 5)
- MMP12 (matrix metallopeptidase 12)
- MREG (melanoregulin)
- PDGFD (platelet derived growth factor D)
- PLA2G7 (phospholipase A2 group VII)
- SDC2 (syndecan 2)
- SLC19A3 (solute carrier family 19 member 3)
- TDRD6 (tudor domain containing 6)
- TDRD9 (tudor domain containing 9)
